# beta-1,3-galactosyl-O-glycosyl-glycoprotein beta-1,6-N-acetylglucosaminyltransferase activity

Organism: Homo sapiens
Source: Gene Ontology annotations
Aspect: molecular function
Evidence codes: IBA biological aspect of ancestor; IDA direct assay; IEA electronic annotation; TAS traceable author statement

Catalysis of the reaction: UDP-N-acetyl-D-glucosamine + beta-D-galactosyl-(1->3)-N-acetyl-D-galactosaminyl-R = UDP + beta-D-galactosyl-(1->3)-[N-acetyl-beta-D-glucosaminyl-(1->6)]-N-acetyl-D-galactosaminyl-R. This reaction is the addition of N-acetyl-alpha-D-glucosamine to the core 1 structure of O-glycans forming core 2.

Genes annotated directly (3):
- GCNT1 (glucosaminyl (N-acetyl) transferase 1): enables, IDA PMID:1329093; TAS; IEA; IBA
- GCNT3 (glucosaminyl (N-acetyl) transferase 3, mucin type): enables, TAS; IEA
- GCNT4 (glucosaminyl (N-acetyl) transferase 4): enables, TAS; IEA

Identifier: GO:0003829
Parent terms: is a acetylglucosaminyltransferase activity; is a catalytic activity, acting on a glycoprotein
